Organism: Arabidopsis thaliana
Source: Plant Cistrome DAP-seq (O'Malley et al. 2016) (part 1 of 2)
Assay: DAP-seq on native, methylated leaf genomic DNA
Peaks: 11654
Target rule: peak summit from 1,000 bp upstream to 200 bp downstream of the gene start

Genes with a peak near their start (3648):
3BETAHSD/D2, 5-FCL, AACT1, AAE12, AAH, AAP8, AAPT2, AAR3, ABAP1, ABCA11, ABCA12, ABCA2, ABCB23, ABCB4, ABCC1, ABCC10, ABCC12, ABCG11, ABCG15, ABCG34, ABCI14, ABCI19, ABF1, ABF2, ABF4,
ABI2, ACA.l, ACA3, ACA4, ACAT2, ACD11, ACD6, ACR10, ACR5, ACR7, ACS9, ACT8, ACX1, ADA2B, ADC2, ADF11, ADF3, ADK1, ADS1, ADS2, ADT1, AFO, AFP1, AFP3, AGB1,
AGD13, AGD2, AGD8, AGF1, AGL14, AGL23, AGL26, AGL38, AGL39, AGL55, AGL56, AGL57, AGL65, AGL8, AGL93, AGP18, AHG1, AHP3, AIG1, AIM1, AIR9, AIRP2, AL5, ALATS, ALB4,
ALC, ALDH3H1, ALY4, AMS, AMSH1, AMT1;2, AMY1, ANX2, AOP1, AOP3, AP3, AP4.3A, APC2, APD4, APE1, APO1, APO2, APRL4, APRR2, APS4, AR781, ARA7, ARABIDILLO-2, ARASP, ARC3,
ARD1, ARF1, ARF11, ARF13, ARF18, ARF19, ARFB1B, ARFD1B, ARI10, ARI14, ARI5, ARP, ARP2, ARP4A, ARR15, ARR7, ASA2, ASG4, ASG7, ASHR2, ASN1, ASP1, ASPGA1, AT-HSFA7B, AT-P4H-1,
AT1G01230, AT1G01240, AT1G01500, AT1G02070, AT1G02160, AT1G02330, AT1G02380, AT1G02420, AT1G02600, AT1G02630, AT1G03070, AT1G03260, AT1G03270, AT1G03457, AT1G03560, AT1G03670, AT1G03820, AT1G03910, AT1G04140, AT1G04425, AT1G04490, AT1G04500, AT1G04501, AT1G04555, AT1G04840,
AT1G05240, AT1G05380, AT1G05577, AT1G05840, AT1G05860, AT1G05870, AT1G05920, AT1G05950, AT1G05990, AT1G06030, AT1G06070, AT1G06148, AT1G06340, AT1G06380, AT1G06440, AT1G06450, AT1G06470, AT1G06540, AT1G06790, AT1G06960, AT1G07476, AT1G07485, AT1G07690, AT1G07840, AT1G08165,
AT1G08610, AT1G08900, AT1G09110, AT1G09245, AT1G09421, AT1G09483, AT1G09660, AT1G09800, AT1G09880, AT1G10000, AT1G10090, AT1G10350, AT1G10657, AT1G10682, AT1G10980, AT1G11112, AT1G11125, AT1G11230, AT1G11320, AT1G11330, AT1G11390, AT1G11550, AT1G11560, AT1G11620, AT1G11785,
AT1G11820, AT1G11915, AT1G12015, AT1G12150, AT1G12160, AT1G12320, AT1G12411, AT1G12510, AT1G12665, AT1G12775, AT1G13050, AT1G13190, AT1G13230, AT1G13460, AT1G13500, AT1G13609, AT1G13670, AT1G13680, AT1G13930, AT1G13970, AT1G14040, AT1G14048, AT1G14180, AT1G14185, AT1G14190,
AT1G14490, AT1G14560, AT1G14640, AT1G14680, AT1G15060, AT1G15090, AT1G15385, AT1G15400, AT1G15410, AT1G15590, AT1G15610, AT1G15650, AT1G15757, AT1G16022, AT1G16025, AT1G16080, AT1G16360, AT1G16445, AT1G16635, AT1G16640, AT1G16740, AT1G16790, AT1G16950, AT1G17340, AT1G17430,
AT1G17520, AT1G17540, AT1G17545, AT1G17620, AT1G17820, AT1G17940, AT1G18180, AT1G18290, AT1G18382, AT1G18745, AT1G19086, AT1G19240, AT1G19390, AT1G19400, AT1G19430, AT1G19690, AT1G19750, AT1G19835, AT1G19860, AT1G20060, AT1G20310, AT1G20405, AT1G20490, AT1G20640, AT1G21000,
AT1G21070, AT1G21280, AT1G21323, AT1G21590, AT1G21610, AT1G21990, AT1G22110, AT1G22320, AT1G22330, AT1G22810, AT1G23037, AT1G23050, AT1G23074, AT1G23520, AT1G23530, AT1G23570, AT1G23770, AT1G23810, AT1G23830, AT1G23970, AT1G24095, AT1G24110, AT1G24140, AT1G24256, AT1G24265,
AT1G24388, AT1G24420, AT1G24575, AT1G25240, AT1G25570, AT1G26200, AT1G26218, AT1G26270, AT1G26290, AT1G26330, AT1G26460, AT1G26470, AT1G26490, AT1G26500, AT1G26530, AT1G26850, AT1G26880, AT1G26890, AT1G26900, AT1G26916, AT1G27150, AT1G27190, AT1G27250, AT1G27540, AT1G27595,
AT1G27690, AT1G27710, AT1G27850, AT1G28020, AT1G28030, AT1G28080, AT1G28120, AT1G28180, AT1G28250, AT1G28281, AT1G28630, AT1G28820, AT1G28830, AT1G28980, AT1G28990, AT1G29020, AT1G29060, AT1G29070, AT1G29110, AT1G29179, AT1G29200, AT1G29210, AT1G29220, AT1G29270, AT1G29290,
AT1G29310, AT1G29670, AT1G30070, AT1G30190, AT1G30320, AT1G30350, AT1G30455, AT1G30660, AT1G30710, AT1G30830, AT1G30860, AT1G30910, AT1G30920, AT1G31000, AT1G31250, AT1G31550, AT1G31780, AT1G31910, AT1G31950, AT1G32090, AT1G32120, AT1G32172, AT1G32220, AT1G32280, AT1G32520,
AT1G32570, AT1G32583, AT1G32600, AT1G32710, AT1G32780, AT1G32810, AT1G32920, AT1G33230, AT1G33265, AT1G33420, AT1G33430, AT1G33470, AT1G33475, AT1G33490, AT1G33500, AT1G33600, AT1G33607, AT1G33610, AT1G33670, AT1G33870, AT1G33880, AT1G33950, AT1G34418, AT1G34420, AT1G34560,
AT1G34570, AT1G35330, AT1G35516, AT1G35625, AT1G35710, AT1G35830, AT1G36320, AT1G36350, AT1G36510, AT1G36675, AT1G36970, AT1G42430, AT1G42470, AT1G43630, AT1G43690, AT1G43770, AT1G43900, AT1G44050, AT1G44414, AT1G44770, AT1G44820, AT1G44990, AT1G45332, AT1G45403, AT1G45688,
AT1G47540, AT1G47610, AT1G47900, AT1G48145, AT1G48150, AT1G48230, AT1G48280, AT1G48560, AT1G48610, AT1G48745, AT1G48870, AT1G49015, AT1G49100, AT1G49110, AT1G49220, AT1G49280, AT1G49290, AT1G49310, AT1G49330, AT1G49390, AT1G49405, AT1G49560, AT1G49610, AT1G49830, AT1G50020,
AT1G50070, AT1G50290, AT1G50659, AT1G50691, AT1G50760, AT1G50930, AT1G50954, AT1G51210, AT1G51250, AT1G51300, AT1G51310, AT1G51355, AT1G51410, AT1G51570, AT1G51580, AT1G51620, AT1G51810, AT1G51830, AT1G51870, AT1G51910, AT1G52420, AT1G52540, AT1G52550, AT1G52560, AT1G52680,
AT1G53250, AT1G53325, AT1G53330, AT1G53400, AT1G53530, AT1G53610, AT1G53640, AT1G53770, AT1G53790, AT1G53800, AT1G54260, AT1G54310, AT1G54380, AT1G54460, AT1G54640, AT1G55070, AT1G55160, AT1G55340, AT1G55546, AT1G55630, AT1G55675, AT1G56233, AT1G56290, AT1G56385, AT1G56400,
AT1G56553, AT1G56680, AT1G56730, AT1G57570, AT1G57590, AT1G57730, AT1G58220, AT1G58225, AT1G58235, AT1G58280, AT1G58460, AT1G58590, AT1G59453, AT1G59550, AT1G59690, AT1G59833, AT1G59960, AT1G59970, AT1G60110, AT1G60340, AT1G60360, AT1G60525, AT1G60750, AT1G60890, AT1G60990,
AT1G61065, AT1G61170, AT1G61255, AT1G61270, AT1G61280, AT1G61667, AT1G61688, AT1G61770, AT1G61860, AT1G61960, AT1G62010, AT1G62045, AT1G62320, AT1G62333, AT1G62450, AT1G62870, AT1G63100, AT1G63170, AT1G63210, AT1G63230, AT1G63310, AT1G63340, AT1G63480, AT1G63560, AT1G63580,
AT1G63600, AT1G63840, AT1G64320, AT1G64420, AT1G64430, AT1G64490, AT1G64590, AT1G64890, AT1G65090, AT1G65210, AT1G65280, AT1G65295, AT1G65342, AT1G65780, AT1G65870, AT1G65920, AT1G66210, AT1G66235, AT1G66245, AT1G66290, AT1G66310, AT1G66430, AT1G66810, AT1G66820, AT1G66830,
AT1G66855, AT1G66870, AT1G67270, AT1G67470, AT1G67800, AT1G67850, AT1G67856, AT1G67900, AT1G67920, AT1G67950, AT1G68070, AT1G68080, AT1G68390, AT1G68400, AT1G68440, AT1G68500, AT1G68552, AT1G68568, AT1G68570, AT1G68770, AT1G68920, AT1G68945, AT1G69080, AT1G69190, AT1G69252,
AT1G69520, AT1G69523, AT1G69570, AT1G69840, AT1G69910, AT1G70100, AT1G70250, AT1G70430, AT1G70630, AT1G70860, AT1G70880, AT1G71360, AT1G71370, AT1G71420, AT1G71500, AT1G71810, AT1G71866, AT1G71950, AT1G72140, AT1G72240, AT1G72270, AT1G72430, AT1G72550, AT1G72570, AT1G72700,
AT1G72760, AT1G72880, AT1G72890, AT1G73090, AT1G73120, AT1G73130, AT1G73700, AT1G73810, AT1G73900, AT1G74060, AT1G74280, AT1G74545, AT1G74910, AT1G75050, AT1G75090, AT1G75360, AT1G75530, AT1G76050, AT1G76065, AT1G76210, AT1G76270, AT1G76640, AT1G76705, AT1G76728, AT1G76910,
AT1G77010, AT1G77030, AT1G77060, AT1G77122, AT1G77145, AT1G77160, AT1G77330, AT1G77400, AT1G77500, AT1G78020, AT1G78030, AT1G78180, AT1G78190, AT1G78200, AT1G78250, AT1G78265, AT1G78310, AT1G78500, AT1G78560, At1g78690p, AT1G78990, AT1G79010, AT1G79220, AT1G79390, AT1G79600,
AT1G79660, AT1G79710, AT1G79720, AT1G79870, AT1G79950, AT1G79970, AT1G80060, AT1G80130, AT1G80133, AT1G80280, AT1G80290, AT1G80380, AT1G80580, AT1G80640, AT1G80850, AT1G80910, AT1G80930, AT1G80940, AT2G01008, AT2G01023, AT2G01050, AT2G01070, AT2G01360, AT2G01440, AT2G01480,
AT2G01510, AT2G01720, AT2G01740, AT2G01913, AT2G01970, AT2G02026, AT2G02060, AT2G02780, AT2G02880, AT2G02890, AT2G02960, AT2G03010, AT2G03230, AT2G03260, AT2G03270, AT2G03490, AT2G03510, AT2G03640, AT2G03660, AT2G03750, AT2G03980, AT2G04039, AT2G04080, AT2G04220, AT2G04235,
AT2G04305, AT2G04480, AT2G04500, AT2G04620, AT2G04750, AT2G04860, AT2G04940, AT2G05120, AT2G05260, AT2G05420, AT2G05580, AT2G05600, AT2G05970, AT2G05995, AT2G06420, AT2G06908, AT2G07042, AT2G07120, AT2G07310, AT2G07360, AT2G07687, AT2G07981, AT2G09795, AT2G09970, AT2G09990,
AT2G10965, AT2G11462, AT2G12945, AT2G14255, AT2G14460, AT2G14500, AT2G14700, AT2G14810, AT2G14846, AT2G15170, AT2G15340, AT2G15560, AT2G16050, AT2G16290, AT2G16340, AT2G16630, AT2G16810, AT2G16940, AT2G17000, AT2G17043, AT2G17170, AT2G17410, AT2G17600, AT2G17650, AT2G17810,
AT2G17850, AT2G17960, AT2G17972, AT2G18150, AT2G18240, AT2G18270, AT2G18340, AT2G18600, AT2G18630, AT2G18680, AT2G18720, AT2G18735, AT2G18740, AT2G18780, AT2G19310, AT2G19320, AT2G19400, AT2G19630, AT2G19850, AT2G19970, AT2G20420, AT2G20453, AT2G20560, AT2G20590, AT2G20595,
AT2G20597, AT2G20605, AT2G20670, AT2G20805, AT2G20930, AT2G21030, AT2G21120, AT2G21160, AT2G21190, AT2G21235, AT2G21820, AT2G21830, AT2G22050, AT2G22080, AT2G22241, AT2G22270, AT2G22280, AT2G22340, AT2G22520, AT2G22820, AT2G22821, AT2G22905, AT2G22955, AT2G23020, AT2G23070,
AT2G23093, AT2G23118, AT2G23120, AT2G23171, AT2G23400, AT2G23840, AT2G23910, AT2G24030, AT2G24130, AT2G24330, AT2G24410, AT2G24420, AT2G24530, AT2G24615, AT2G24650, AT2G24693, AT2G25050, AT2G25052, AT2G25185, AT2G25310, AT2G25430, AT2G25530, AT2G25565, AT2G25570, AT2G25735,
AT2G25737, AT2G25964, AT2G26090, AT2G26135, AT2G26355, AT2G26370, AT2G26600, AT2G26620, AT2G26810, AT2G26920, AT2G27130, AT2G27160, AT2G27240, AT2G27310, AT2G27389, AT2G27402, AT2G27430, AT2G27580, AT2G27630, AT2G27670, AT2G27830, AT2G27850, AT2G28310, AT2G28330, AT2G28410,
AT2G28480, AT2G28490, AT2G28620, AT2G28671, AT2G28725, AT2G28870, AT2G28940, AT2G29020, AT2G29060, AT2G29520, AT2G29620, AT2G29860, AT2G29880, AT2G29970, AT2G30060, AT2G30120, AT2G30230, AT2G30650, AT2G30740, AT2G30830, AT2G30840, AT2G30960, AT2G31005, AT2G31150, AT2G31210,
AT2G31218, AT2G31220, AT2G31335, AT2G31345, AT2G31420, AT2G31425, AT2G31710, AT2G31730, AT2G31902, AT2G31990, AT2G32090, AT2G32220, AT2G32415, AT2G32470, AT2G32487, AT2G32550, AT2G32630, AT2G32645, AT2G33000, AT2G33006, AT2G33010, AT2G33190, AT2G33200, AT2G33300, AT2G33420,
AT2G33650, AT2G33730, AT2G33735, AT2G33845, AT2G33847, AT2G33855, AT2G34030, AT2G34123, AT2G34160, AT2G34300, AT2G34357, AT2G34380, AT2G34590, AT2G34670, AT2G34985, AT2G35215, AT2G35280, AT2G35290, AT2G35765, AT2G35900, AT2G35910, AT2G35945, AT2G36090, AT2G36260, AT2G36340,
AT2G36350, AT2G36370, AT2G36430, AT2G36550, AT2G36570, AT2G36571, AT2G36580, AT2G36600, AT2G36710, AT2G37820, AT2G37870, AT2G37990, AT2G38000, AT2G38010, AT2G38152, AT2G38430, AT2G38544, AT2G38790, AT2G38870, AT2G38920, AT2G39020, AT2G39300, AT2G39360, AT2G39390, AT2G39400,
AT2G39415, AT2G39420, AT2G39580, AT2G39650, AT2G39670, AT2G39855, AT2G39910, AT2G40205, AT2G40240, AT2G40280, AT2G40450, AT2G40460, AT2G40600, AT2G40620, AT2G40630, AT2G40800, AT2G40815, AT2G40920, AT2G41080, AT2G41342, AT2G41730, AT2G41750, AT2G41760, AT2G41870, AT2G41910,
AT2G41970, AT2G42060, AT2G42170, AT2G42220, AT2G42270, AT2G42340, AT2G42350, AT2G42425, AT2G42480, AT2G42485, AT2G42550, AT2G42920, AT2G42955, AT2G42990, AT2G43018, AT2G43030, AT2G43370, AT2G43375, AT2G43386, AT2G43390, AT2G43465, AT2G43500, AT2G43535, AT2G43580, AT2G43700,
AT2G43850, AT2G43945, AT2G44020, AT2G44030, AT2G44040, AT2G44280, AT2G44340, AT2G44510, AT2G44581, AT2G44630, AT2G44640, AT2G44660, AT2G44820, AT2G44830, AT2G44860, AT2G44870, AT2G45060, AT2G45360, AT2G45600, AT2G45720, AT2G45750, AT2G46100, AT2G46120, AT2G46290, AT2G46320,
AT2G46455, AT2G46460, AT2G46494, AT2G46520, AT2G46690, AT2G46780, AT2G47410, AT2G47530, AT2G47550, AT2G47630, AT2G47890, AT2G47960, AT2G48090, AT2G48100, AT2G48160, AT3G01030, AT3G01085, AT3G01435, AT3G01810, AT3G01930, AT3G02125, AT3G02270, AT3G02290, AT3G02390, AT3G02420,
AT3G02430, AT3G02640, AT3G02645, AT3G02740, AT3G02750, AT3G02810, AT3G02820, AT3G03210, AT3G03290, AT3G03460, AT3G03500, AT3G03610, AT3G03890, AT3G03970, AT3G03980, AT3G04050, AT3G04330, AT3G04390, AT3G04640, AT3G04650, AT3G04732, AT3G04850, AT3G04960, AT3G05000, AT3G05060,
AT3G05320, AT3G05620, AT3G05625, AT3G05675, AT3G05700, AT3G05936, AT3G05937, AT3G05980, AT3G06200, AT3G06640, AT3G06700, AT3G06770, AT3G06980, AT3G07000, AT3G07030, AT3G07150, AT3G07250, AT3G07260, AT3G07290, AT3G07400, AT3G07522, AT3G07840, AT3G07910, AT3G07940, AT3G08030,
AT3G08520, AT3G08670, AT3G08943, AT3G08947, AT3G09030, AT3G09190, AT3G09410, AT3G09540, AT3G09550, AT3G09570, AT3G09630, AT3G09670, AT3G09980, AT3G10120, AT3G10405, AT3G10530, AT3G10770, AT3G10780, AT3G10840, AT3G10845, AT3G10986, AT3G11000, AT3G11160, AT3G11350, AT3G11370,
AT3G11450, AT3G11470, AT3G11560, AT3G11591, AT3G11825, AT3G11930, AT3G12030, AT3G12340, AT3G12345, AT3G12350, AT3G12370, AT3G12470, AT3G12585, AT3G12587, AT3G12590, AT3G12620, AT3G12710, AT3G12775, AT3G12840, AT3G12950, AT3G12970, AT3G12977, AT3G13020, AT3G13140, AT3G13610,
AT3G13680, AT3G13686, AT3G13770, AT3G13840, AT3G13845, AT3G14120, AT3G14172, AT3G14320, AT3G14390, AT3G14460, AT3G14710, AT3G14740, AT3G14820, AT3G14830, AT3G14855, AT3G14960, AT3G14970, AT3G15130, AT3G15357, AT3G15359, AT3G15470, AT3G15480, AT3G15520, AT3G15670, AT3G15690,
AT3G15890, AT3G15960, AT3G16117, AT3G16120, AT3G16160, AT3G16175, AT3G16712, AT3G16851, AT3G17090, AT3G17280, AT3G17350, AT3G17400, AT3G17530, AT3G17540, AT3G17626, AT3G17710, AT3G17890, AT3G18280, AT3G18330, AT3G18340, AT3G18350, AT3G18420, AT3G18450, AT3G18460, AT3G18560,
AT3G18640, AT3G18670, AT3G18680, AT3G18900, AT3G19200, AT3G19235, AT3G19400, AT3G19480, AT3G19500, AT3G19550, AT3G19560, AT3G19740, AT3G19990, AT3G20180, AT3G20300, AT3G20390, AT3G20710, AT3G20720, AT3G20790, AT3G20800, AT3G20850, AT3G21215, AT3G21310, AT3G21338, AT3G21371,
AT3G21380, AT3G21390, AT3G21470, AT3G21475, AT3G21650, AT3G21690, AT3G21900, AT3G21945, AT3G21970, AT3G21990, AT3G22180, AT3G22345, AT3G22350, AT3G22436, AT3G22510, AT3G22710, AT3G22730, AT3G22770, AT3G22961, AT3G22968, AT3G22970, AT3G22980, AT3G23160, AT3G23255, AT3G23420,
AT3G23570, AT3G23760, AT3G23770, AT3G23940, AT3G23955, AT3G24110, AT3G24216, AT3G24250, AT3G24255, AT3G24517, AT3G24710, AT3G24760, AT3G25160, AT3G25210, AT3G25510, AT3G25680, AT3G25716, AT3G25870, AT3G25910, AT3G25930, AT3G25940, AT3G25970, AT3G26000, AT3G26070, AT3G26080,
AT3G26235, AT3G26340, AT3G26350, AT3G26380, AT3G26440, AT3G26700, AT3G26750, AT3G26934, AT3G27025, AT3G27100, AT3G27120, AT3G27140, AT3G27200, AT3G27360, AT3G27470, AT3G27473, AT3G27490, AT3G27540, AT3G27610, AT3G27630, AT3G27640, AT3G27870, AT3G27884, AT3G28216, AT3G28220,
AT3G28243, AT3G28250, AT3G28270, AT3G28490, AT3G28500, AT3G28570, AT3G28600, AT3G28610, AT3G28630, AT3G28670, AT3G28760, AT3G28770, AT3G28830, AT3G29000, AT3G29152, AT3G29255, AT3G29300, AT3G29410, AT3G29680, AT3G29970, AT3G30247, AT3G30300, AT3G30580, AT3G30705, AT3G31430,
AT3G32036, AT3G32940, AT3G32980, AT3G41761, AT3G41762, AT3G41979, AT3G42130, AT3G42570, AT3G42770, AT3G43230, AT3G43402, AT3G43432, AT3G43750, AT3G44150, AT3G44280, AT3G44370, AT3G44785, AT3G44820, AT3G44840, AT3G44935, AT3G45080, AT3G45090, AT3G45330, AT3G45490, AT3G45540,
AT3G45620, AT3G45690, AT3G45750, AT3G45965, AT3G46050, AT3G46170, AT3G46585, AT3G46600, AT3G46760, AT3G46875, AT3G46880, AT3G46960, AT3G47200, AT3G47295, AT3G47341, AT3G47370, AT3G47830, AT3G48020, AT3G48060, AT3G48120, AT3G48195, AT3G48205, AT3G48208, AT3G48490, AT3G48600,
AT3G48710, AT3G48810, AT3G48900, AT3G48950, AT3G48980, AT3G49051, AT3G49070, AT3G49340, AT3G49440, AT3G49830, AT3G49880, AT3G49950, AT3G50120, AT3G50123, AT3G50160, AT3G50270, AT3G50810, AT3G51000, AT3G51090, AT3G51180, AT3G51210, AT3G51220, AT3G51350, AT3G51620, AT3G51660,
AT3G51700, AT3G52120, AT3G52130, AT3G52170, AT3G52210, AT3G52320, AT3G52610, AT3G52700, AT3G52760, AT3G52860, AT3G52870, AT3G53050, AT3G53320, AT3G53330, AT3G53550, AT3G53600, AT3G53640, AT3G53650, AT3G53670, AT3G53810, AT3G53820, AT3G53830, AT3G53840, AT3G54120, AT3G54240,
AT3G54360, AT3G54363, AT3G54366, AT3G54470, AT3G54740, AT3G54750, AT3G54830, AT3G55240, AT3G55290, AT3G55350, AT3G55420, AT3G55670, AT3G55930, AT3G55940, AT3G56140, AT3G56260, AT3G56390, AT3G56460, AT3G56590, AT3G56820, AT3G57072, AT3G57170, AT3G57250, AT3G57310, AT3G57580,
AT3G57750, AT3G57965, AT3G57990, AT3G58080, AT3G58210, AT3G58280, AT3G58550, AT3G58670, AT3G58676, AT3G58730, AT3G58795, AT3G58820, AT3G58900, AT3G59052, AT3G59120, AT3G59250, AT3G59260, AT3G59455, AT3G59480, AT3G60380, AT3G60710, AT3G60730, AT3G60760, AT3G60770, AT3G60780,
AT3G60790, AT3G60920, AT3G60961, AT3G60980, AT3G61180, AT3G61260, AT3G61400, AT3G61410, AT3G61540, AT3G61560, AT3G61571, AT3G61680, AT3G61720, AT3G61750, AT3G61755, AT3G61826, AT3G61827, AT3G61829, AT3G61960, AT3G61980, AT3G62010, AT3G62140, AT3G62220, AT3G62260, AT3G62422,
AT3G62430, AT3G62510, AT3G62640, AT3G62650, AT3G62710, AT3G62730, AT3G62735, AT3G62907, AT3G63360, AT3G63540, AT4G00040, AT4G00160, AT4G00238, AT4G00290, AT4G00300, AT4G00840, AT4G00870, AT4G00890, AT4G00920, AT4G01020, AT4G01040, AT4G01110, AT4G01350, AT4G01960, AT4G02030,
AT4G02140, AT4G02530, AT4G02540, AT4G02655, AT4G02690, AT4G02760, AT4G03020, AT4G03130, AT4G03420, AT4G03450, AT4G03570, AT4G03590, AT4G03630, AT4G03740, AT4G03945, AT4G04315, AT4G04360, AT4G04580, AT4G04680, AT4G04730, AT4G04760, AT4G05060, AT4G05070, AT4G05071, AT4G05430,
AT4G05460, AT4G06676, AT4G07380, AT4G07965, AT4G07990, AT4G08170, AT4G08176, AT4G08250, AT4G08351, AT4G08455, AT4G08570, AT4G08740, AT4G08867, AT4G08869, AT4G08878, AT4G09130, AT4G09150, AT4G09170, AT4G09340, AT4G09432, AT4G09462, AT4G09560, AT4G09587, AT4G09750, AT4G09840,
AT4G09850, AT4G10010, AT4G10030, AT4G10190, AT4G10200, AT4G10230, AT4G10265, AT4G10270, AT4G10330, AT4G10410, AT4G10490, AT4G10500, AT4G10507, AT4G10510, AT4G10650, AT4G10700, AT4G10860, AT4G10870, AT4G10880, AT4G10890, AT4G10930, AT4G10940, AT4G11020, AT4G11040, AT4G11213

Regulon: ARF2 binding targets
Family: ARF
Product: auxin response factor 2
GEO sample: GSM1925138
